Organism: Schizosaccharomyces pombe
Source: Gene Ontology annotations
Aspect: molecular function
Evidence codes: ISS sequence or structural similarity

Genes annotated directly (1):
- mlg1 (1-acylglycerol-3-phosphate acyltransferase): enables, ISS

Further genes annotated to more specific terms (4):
- ale1
- dga1
- slc1
- vps66 (acyltransferase)

GO term: acylglycerol O-acyltransferase activity
Catalysis of the transfer of an acyl group to an oxygen atom on the acylglycerol molecule.
Identifier: GO:0016411
Parent terms: is a acyltransferase activity, transferring groups other than amino-acyl groups
Child terms with annotated genes: 1-acylglycerol-3-phosphate O-acyltransferase activity (3); 2-acylglycerol O-acyltransferase activity (1); diacylglycerol O-acyltransferase activity (1)
